Organism: Homo sapiens
Source: Harmonizome
Statements describing functions of genes distilled from biomedical publications

## paracetamol
A phenol which has an acetamido substituent located para to the phenolic -OH group. (Chemical Entities of Biological Interest Ontology, CHEBI_46195)
Genes: CD163, GSTP1, NAT2, NFE2L2, TNNI3, UGT1A6

## piroxicam
A monocarboxylic acid amide resulting from the formal condensation of the carboxy group of 4-hydroxy-2-methyl-2H-1,2-benzothiazine-3-carboxylic acid 1,1-dioxide with the exocyclic nitrogen of 2-aminopyridine. (Chemical Entities of Biological Interest Ontology, CHEBI_8249)
Genes: FPR1, FPR2

## pe528e
Genes: CFTR, CTRC, PRSS1, SPINK1

## amitriptyline
An organic tricyclic compound that is 10,11-dihydro-5H-dibenzo[a,d][7]annulene substituted by a 3-(dimethylamino)propylidene group at position 5. (Chemical Entities of Biological Interest Ontology, CHEBI_2666)
Genes: ACHE, BCHE, CYP2C19

## gltscr2
glioma tumor suppressor candidate region gene 2.  (NCBI Entrez Gene Database, 29997)
Genes: NOP53, PTEN

## myo5c
myosin VC.  (NCBI Entrez Gene Database, 55930)
Genes: MYO5A, MYO5B, MYO5C, RAB8A

## hypofunction
Genes: DAO, KCNJ18, NR0B1, NRG1, TTR

## manchette
A conical shaped array of microtubules that completely covers the nucleus of a spermatid, thought to be involved in sperm head elongation. (Gene Ontology, GO_0002177)
Genes: MYO5A, MYRIP, NME9, RAB27B

## p417v418i
Genes: MSH2, MSH6

## hemoglobinopathies
Genes: GSTA1, GSTM1, GSTP1, HBB

## stearate
Genes: ABCA1, SCD

## siemens
Genes: KRT1, KRT2

## walk
Genes: IL18, KIF2C, VCP

## carney
Genes: PDE11A, PRKAR1A, PRKCE, SDHB, SDHC

## py221
Genes: ABL1, CRK

## amyopathic
Genes: IFIH1, MORC3

## plakophilin
Genes: AGR2, AKT2, PKP1, PKP2, PKP3

## sh4
Genes: FYN, LYN, SRC, YES1

## pi4p5k
Genes: PIP5K1A, SEMA4D

## p85api3k
Genes: AKT1, MTOR, PIK3CA, PIK3CG

## thalassaemia
Genes: HBA1, TNFRSF11B, TNFSF11

## mir5085p
Genes: MIR126, MIR508

## akathisia
Genes: ANKK1, DRD2

## benzalkonium
Genes: BCHE, MUC1, TFF1

## fleck
Genes: PIKFYVE, PLA2G5, RDH5

## p50006
Genes: GYPA, HHIP

## chalcone
A member of the class of chalcones that is acetophenone in which one of the methyl hydrogens has been replaced by a benzylidene group. (Chemical Entities of Biological Interest Ontology, CHEBI_27618)
Genes: ABCB1, BACE1, BCR, SIRT1

## electroconvulsive
Genes: APOE, GNB3, P2RX7, RGS4, SLC18A2, TPH1

## preretinal
Genes: ANGPT2, CXCL12, PPARG

## hops
Genes: ALPL, RILP, VIPAS39, VPS16


Collection: GeneRIF Biological Term Annotations
